# inositol bisphosphate phosphatase activity

Organism: Homo sapiens
Source: Gene Ontology annotations
Aspect: molecular function
Evidence codes: IBA biological aspect of ancestor; IDA direct assay; IEA electronic annotation; ISS sequence or structural similarity

Catalysis of the reaction: myo-inositol bisphosphate + H2O = myo-inositol phosphate + phosphate.

Genes annotated directly (3):
- MINPP1 (multiple inositol-polyphosphate phosphatase 1): enables, IDA PMID:36589890
- INPP5K (inositol polyphosphate-5-phosphatase K): enables, IDA PMID:10753883; IDA PMID:18573875; IBA; IEA
- MTMR7 (myotubularin related protein 7): enables, ISS; IEA

Further genes annotated to more specific terms (4):
INPP4A, BPNT1, INPP1, INPP4B

Identifier: GO:0016312
Parent terms: is a inositol phosphate phosphatase activity
Child terms with annotated genes: inositol-1,4-bisphosphate 1-phosphatase activity (2); inositol-3,4-bisphosphate 4-phosphatase activity (2)
